# sulfate adenylyltransferase (ATP) activity

Organism: Gallus gallus
Source: Gene Ontology annotations
Aspect: molecular function
Evidence codes: IEA electronic annotation

Catalysis of the reaction: sulfate + ATP + H+ = adenosine 5'-phosphosulfate + diphosphate.

Genes annotated directly (2):
- PAPSS1 (3'-phosphoadenosine 5'-phosphosulfate synthase 1): enables, IEA
- PAPSS2 (3'-phosphoadenosine 5'-phosphosulfate synthase 2): enables, IEA

Identifier: GO:0004781
Synonyms: ATP:sulfate adenylyltransferase activity; sulphate adenylyltransferase (ATP) activity
Parent terms: is a sulfate adenylyltransferase activity
